Disease: kyphosis
Species: Mus musculus
Database: Alliance of Genome Resources disease annotations
Description: A bone structure disease that has material basis in an abnormal curvature located in vertebral column.
Identifier: DOID:4667
Synonyms: kyphoses; kyphosis deformity of spine
Parent terms: is a Spinal Curvatures
Child terms with annotated genes: Kahrizi syndrome (1); parastremmatic dwarfism (1); Scheuermann's disease (2); Kyphoscoliosis (1)
Evidence codes: IEA electronic annotation

Associated genes (1):
- Elp1 (elongator complex protein 1): implicated via orthology, IEA based on ELP1 (Hsa)

Further genes annotated to more specific terms (5):
- Fkbp14 (FK506 binding protein 14)
- Clec3b (C-type lectin domain family 3, member b)
- Srd5a3 (steroid 5 alpha-reductase 3)
- Trpv4 (transient receptor potential cation channel, subfamily V, member 4)
- Nfix (nuclear factor I/X)
